Organism: Homo sapiens
Source: GTRD 20.06 (part 1 of 2)
Method: at least one ChIP-seq meta-cluster of the factor in the promoter, -1000 to +100 bp from the transcription start site

Bound genes (4141):
A2ML1 AAAS ABCA12 ABCA3 ABCA8 ABCB4 ABCB8 ABCC1 ABCC11 ABCC2 ABCC3 ABCC5 ABCC5-AS1 ABCC8 ABCD4 ABHD17C ABHD2 ABLIM1 ABLIM3 ABRACL AC000035.1 AC003991.1 AC004053.1 AC004160.1 AC004241.4
AC004477.3 AC004492.1 AC004895.1 AC005154.4 AC005609.5 AC005785.1 AC005828.4 AC005856.1 AC005920.1 AC005920.3 AC007114.2 AC007463.1 AC007495.1 AC007849.1 AC007881.3 AC007950.2 AC008083.3 AC008250.2 AC008413.2 AC008522.1 AC008601.1 AC008703.1 AC008738.3 AC008764.5 AC008840.1
AC008957.3 AC008966.2 AC009088.3 AC009118.1 AC009303.3 AC009365.4 AC009511.2 AC009522.1 AC009812.1 AC010201.1 AC010205.1 AC010883.1 AC011509.2 AC011731.1 AC011891.2 AC012081.1 AC012150.2 AC012307.1 AC012358.3 AC012442.2 AC013472.2 AC015795.1 AC018690.1 AC018761.2 AC019209.2
AC019254.1 AC020656.2 AC020661.4 AC020891.1 AC020978.4 AC022509.4 AC023137.1 AC023632.5 AC025048.1 AC025162.2 AC025576.2 AC025773.1 AC025946.1 AC026124.2 AC026202.3 AC026726.1 AC026741.1 AC026770.1 AC026780.1 AC026785.3 AC027237.4 AC027277.2 AC027288.1 AC027419.2 AC027801.1
AC027801.3 AC034102.3 AC044784.1 AC063962.1 AC068295.1 AC068483.1 AC068492.1 AC068724.1 AC068888.2 AC069185.1 AC072062.1 AC073263.1 AC073314.1 AC073323.1 AC073389.1 AC073878.2 AC076968.1 AC078777.1 AC078880.2 AC078929.1 AC079305.1 AC079384.1 AC079385.3 AC079866.2 AC079907.1
AC083801.2 AC083880.1 AC084018.1 AC084116.1 AC084756.1 AC084871.1 AC087521.3 AC087612.1 AC087749.2 AC090398.1 AC090679.2 AC090970.2 AC090971.5 AC092171.4 AC092567.1 AC092653.1 AC092687.2 AC093503.1 AC093627.7 AC095057.2 AC096920.1 AC097372.1 AC099329.2 AC100872.2 AC103740.2
AC104187.1 AC104461.1 AC104472.1 AC104640.1 AC104653.2 AC104777.1 AC105046.1 AC105345.1 AC106738.1 AC106791.2 AC107241.1 AC107884.2 AC108482.1 AC108751.4 AC111149.2 AC114956.1 AC116025.2 AC120498.9 AC121761.2 AC123595.2 AC124067.4 AC124069.1 AC124944.1 AC125494.1 AC125603.1
AC126696.1 AC129510.1 AC131009.2 AC135048.2 AC135279.4 AC135388.1 AC144450.1 AC145207.2 AC243965.2 AC245884.1 ACACB ACAD8 ACADVL ACAN ACER3 ACKR2 ACO2 ACOT2 ACOT8 ACP3 ACP6 ACSL1 ACSL3 ACTG1P15 ACTG1P25
ACTN1 ACTR3B ACTR6 ACVR2B ADAM2 ADAMTS19 ADAMTS9 ADAMTSL5 ADAP1 ADARB1 ADAT3 ADD1 ADD3 ADGRD1 ADGRF3 ADGRF4 ADGRG6 ADGRL2 ADGRV1 ADH4 ADH7 ADIPOQ ADIPOR1 ADIPOR2 ADNP-AS1
ADPGK ADSL ADTRP AF111167.1 AFF1 AGAP1-IT1 AGAP2 AGAP3 AGBL5 AGBL5-AS1 AGFG1 AGPAT1 AGR2 AGTR1 AHCYL1 AHCYL2 AHDC1 AHNAK AHSA1 AIF1L AIM2 AJ009632.2 AJAP1 AJUBA AK2
AK8 AKAP1 AKAP1-DT AKAP2 AKAP9 AKIRIN2 AKNAD1 AKR1A1 AKR1B1 AKR1B15 AKT1 AL008718.2 AL009181.1 AL021578.1 AL023693.1 AL031274.1 AL033381.1 AL049594.1 AL049775.3 AL049840.4 AL080276.2 AL117341.1 AL117378.2 AL121790.1 AL121790.2
AL121809.2 AL121820.2 AL121929.1 AL121987.1 AL122017.1 AL133304.1 AL133387.1 AL133410.1 AL136115.1 AL136985.2 AL137027.1 AL137856.1 AL138690.1 AL138760.1 AL139099.1 AL157400.3 AL157414.1 AL157888.1 AL158151.3 AL158847.1 AL160286.3 AL160411.1 AL161640.1 AL161937.1 AL352984.1
AL353803.5 AL354892.1 AL354919.1 AL355974.1 AL356017.1 AL357033.1 AL357033.3 AL357078.1 AL357673.2 AL358472.4 AL359258.2 AL359706.1 AL359880.1 AL360012.1 AL360268.1 AL360268.2 AL365181.4 AL365436.2 AL390294.1 AL391069.3 AL391421.1 AL392083.1 AL450992.1 AL451069.2 AL451085.1
AL512274.1 AL583839.1 AL589990.1 AL590133.1 AL590666.3 AL592114.3 AL592146.1 AL592430.2 AL592494.2 AL691482.3 AL731577.1 AL772337.2 ALAS1 ALDH1A2 ALDH3B2 ALDH4A1 ALDH6A1 ALDOA ALG2 ALG8 ALKBH3-AS1 ALPL AMBRA1 AMMECR1L AMN1
AMOTL1 AMOTL2 AMZ1 ANAPC15 ANAPC2 ANAPC5 ANGPTL3 ANK3 ANKFY1 ANKHD1 ANKHD1-DT ANKHD1-EIF4EBP3 ANKMY1 ANKRD1 ANKRD11 ANKRD11-AS2 ANKRD16 ANKRD17 ANKRD2 ANKRD22 ANKRD26 ANKRD28 ANKRD34A ANKRD40 ANKRD52
ANKRD60 ANO4 ANO6 ANP32A ANTKMT ANTXR2 ANXA11 ANXA2 ANXA2R-AS1 ANXA6 ANXA9 AOPEP AOX1 AOX2P AP000769.2 AP000942.2 AP000997.2 AP001172.2 AP001208.1 AP001267.1 AP001267.4 AP001412.1 AP002360.2 AP002815.1 AP002893.1
AP003064.1 AP003128.1 AP003419.3 AP005120.1 AP1G1 AP2M1 AP3S2 AP4E1 AP4S1 AP5M1 APBA2 APBB2 APC APOC3 APOF APPBP2 APPL1 AQP3 AQP5 AQP5-AS1 ARF3 ARFGEF2 ARFIP1 ARHGAP1 ARHGAP17
ARHGAP24 ARHGAP26 ARHGAP32 ARHGEF1 ARHGEF12 ARHGEF2 ARHGEF28 ARHGEF37 ARHGEF4 ARHGEF5 ARHGEF7 ARID1A ARID1B ARID4A ARID5B ARL14 ARL14EPP1 ARL4A ARL6IP6 ARLN ARMC1 ARMC8 ARMH4 ARPC2 ARPC4
ARPC4-TTLL3 ARPC5L ARRDC1 ARRDC1-AS1 ARRDC3 ARSK ART1 ASB2 ASCC2 ASCL2 ASCL4 ASNSD1 ASXL2 ATAD2 ATF7IP ATG14 ATG16L1 ATG16L2 ATG2A ATG3 ATG9B ATN1 ATOSA ATP13A4 ATP2B4
ATP2C2 ATP5F1B ATP5MC2 ATP5MG ATP5MGP3 ATP6V0A4 ATP6V0D1-DT ATP6V0E2 ATP6V0E2-AS1 ATP6V1B1 ATP6V1D ATP6V1G1 ATP6V1G1P2 ATP9A ATPSCKMT ATXN2 ATXN7 ATXN7L1 AUH AVL9 AZI2 AZIN1 B3GALNT1 B3GALT1-AS1 B3GALT5
B3GAT1 B3GNT2 B3GNT8 B4GALT4 BABAM2 BACE1 BACE1-AS BAG6 BAIAP2 BANF1 BANK1 BASP1 BATF BAZ2A BAZ2B BBOF1 BBX BCAR1 BCAR3 BCAS1 BCAS2 BCAS3 BCL10 BCL2L14 BCL7C
BCL9 BCL9L BDKRB1 BDKRB2 BEGAIN BEND3 BEND5 BEND7 BFSP1 BFSP2-AS1 BICDL1 BIRC6 BLNK BLTP2 BLVRA BLVRB BLZF1 BMERB1 BMF BMP4 BMP5 BMPR1B BNIPL BOD1L1 BOLA1
BPHL BPTF BRD2 BRINP2 BRINP3 BRINP3-DT BRIP1 BRIX1 BRME1 BRPF3 BRWD1 BSDC1 BSG BTAF1 BTBD19 BTN3A3 BTNL12P BUD13 BUD13-DT BX470209.1 BZW1 C10orf71 C11orf98 C12orf42 C12orf56
C12orf57 C12orf75 C17orf58 C18orf32 C19orf38 C19orf48P C1DP5 C1orf105 C1orf116 C1orf162 C1orf185 C1orf21 C1orf56 C1orf74 C1QTNF6 C1QTNF9 C2CD2L C2CD3 C2orf92 C3orf49 C4orf36 C4orf54 C5AR2 C5orf15 C5orf34
C6orf141 C6orf89 C8orf44 C9orf152 CA12 CA8 CAB39L CABLES1 CACTIN-AS1 CACUL1 CACYBP CALCOCO1 CALM1 CALM2 CALM3 CAMK2D CAMKMT CAMP CAND1 CANX CAP1P2 CAP2 CAPN1 CAPN12 CAPN13
CAPN7 CAPN8 CAPRIN2 CAPZA2 CARD10 CARD14 CARD8 CARD8-AS1 CASC11 CASP3 CASP7 CASP8 CASP9 CASTOR3P CAT CATSPERB CATSPERT CBLB CBX3 CC2D2A CCDC112 CCDC12 CCDC142 CCDC15 CCDC159
CCDC162P CCDC163 CCDC170 CCDC174 CCDC177 CCDC183 CCDC192 CCDC28A CCDC28A-AS1 CCDC30 CCDC47 CCDC57 CCDC59 CCDC83 CCDC85C CCDC86P2 CCDC88C CCDC88C-DT CCDC93 CCN2 CCN5 CCND1 CCNE2 CCNG2 CCNI
CCNP CCR3 CCT3 CCT4 CCT5 CCT6A CD164 CD180 CD22 CD276 CD3D CD4 CD46 CD55 CD58 CD59 CDC23 CDC34 CDC40 CDC42SE1 CDC50A CDC5L CDCA2 CDH13-AS2 CDH26
CDH5 CDIN1 CDIPT CDIPTOSP CDK18 CDK19 CDK2 CDK5RAP1 CDK7 CDKAL1 CDKL1 CDKL3 CDKN1B CDKN2C CDS1 CEACAM16-AS1 CEACAM6 CEBPB-AS1 CEBPZOS CELF1 CELSR1 CENATAC CENPA CENPH CENPK
CEP104 CEP120 CEP128 CEP135 CEP15 CEP162 CEP164 CEP19 CEP290 CEP44 CEP83 CERS2 CETN3 CFAP100 CFAP126 CFAP20 CFAP20DC CFAP210 CFAP418 CFAP45 CFAP90 CFAP92 CFDP1 CGGBP1 CGN
CGRRF1 CHCT1 CHD1L CHD3 CHD7 CHML CHMP4A CHN2 CHP1 CHPT1 CHRM1-AS1 CHRM5 CHST12 CHST15 CIAO2A CIC CIRBP CISD1 CITED2 CIZ1 CKS1B CLASP1 CLCA2 CLCF1 CLCN3
CLDN22 CLDN4 CLDND1 CLDND1-AS1 CLHC1 CLIC1 CLIP1 CLIP4 CLK4 CLMP CLN8 CLNK CLPB CLSTN3 CLTC CLYBL CMAHP CMTR1 CNGA3 CNIH3 CNNM3 CNOT11 CNOT2 CNOT8 CNPPD1
CNPY1 CNPY2 CNPY4 CNTROB COBLL1 COL16A1 COL4A2 COL6A2 COL9A2 COL9A3 COLQ COMMD1 COMMD3 COMT COP1 COPS2 COPS4 COPS5 COPS7A COPS7B COPZ1 COQ8A COQ8B CORO2A CORO2B
COX16 COX19 COX7A2 COX7A2L COX7C COX8A COXFA4L3 CP CPA3 CPA4 CPAP CPB2-AS1 CPEB3 CPLANE1 CPNE4 CPNE9 CPT1A CPVL CRACD CRACDL CRADD CRAMP1 CRAT CREB3L1 CREB3L4
CREB5 CREBBP CRISP1 CRISP3 CRKL CROT CRTC2 CRYBG1 CRYGEP CRYL1 CS CSF3R CSGALNACT1-AS1 CSMD3 CSNK1A1 CSNK1E CSNK2B CSPP1 CSRNP2 CSTA CT69 CTBP2 CTDSP1 CTDSPL2 CTNNA1
CTNNA1-AS1 CTNND2 CTNS CTPS1 CTSB CTSD CUL2 CUL3 CUTA CUX1 CWC15 CWC27 CXCL13 CXCL16 CXXC4 CYB561 CYCSP55 CYP1B1 CYP1B1-AS1 CYP27A1 CYP27C1 CYP2C23P CYP3A43 CYP4B1 CYP4F11
CYP4F3 CYP4Z2P CYP51A1 CYREN CYTIP DAAM1 DAP-DT DAP3 DARS1 DAZAP1 DBI DBNDD1 DBT DCAF1 DCAF10 DCAF11 DCAF17 DCAF8-DT DCANP1 DCBLD1 DCPH1 DCTN4 DDAH2 DDB2 DDC-AS1
DDI2 DDIT3 DDIT4-AS1 DDX18 DDX21 DDX39B DDX39B-AS1 DDX41 DDX42 DDX46 DDX47 DDX59 DECR1 DEDD DEGS2 DENND4A DENND5A DENND5B DEPDC1-AS1 DEPP1 DFFA DGAT2 DGKA DGKH DGLUCY
DGUOK DHDH DHFR2 DHTKD1 DHX16 DIP2C DIPK1A DIPK2A DIRAS2 DIRC3 DIXDC1 DKFZP434A062 DLC1 DLD DLG2 DLG4 DLG5 DLK2 DLST DMAC2L DMGDH DMRT2 DMXL1 DMXL2 DNAAF1
DNAAF10 DNAAF5 DNAH5 DNAH7 DNAI1 DNAI3 DNAJA1 DNAJA3 DNAJB11 DNAJB12 DNAJB14 DNAJC1 DNAJC12 DNAJC16 DNAJC17 DNAJC5B DNAJC6 DNASE1 DNASE2B DNM1L DNMBP DNMT1 DNPEP DOCK10 DOCK4
DOCK8 DOK7 DOP1A DOP1B DPAGT1 DRAM1 DRC12 DRC9 DSCAM-AS1 DST DSTN DTD2 DTL DTNA DTNB DUSP10 DUSP16 DUSP28 DUSP6 DYNC2I1 DYNLT3 DYNLT4 DYSF DZIP1L E2F2
ECH1 ECHDC1 ECHDC2 ECI1 ECI1-AS1 ECI2 ECT2 EDDM3B EDEM1 EEA1 EED EEF1A1 EEF1A1P23 EEF1DP1 EEF1DP5 EEIG2 EFCAB10 EFCAB14 EFCAB3 EFHC1 EFNA1 EGF EGFLAM-AS4 EGILA EGLN3
EGR1 EHBP1-AS1 EHBP1L1 EHD1 EHD4 EHF EHMT1 EHMT2 EIF1AD EIF2A EIF2AK2 EIF2AK3 EIF2B2 EIF2B5 EIF2S1 EIF3A EIF3B EIF3E EIF4A2 EIF4BP8 EIF4G2 EIF5B ELAPOR1 ELF1 ELF3
ELF5 ELK2AP ELK3 ELMOD2 ELOVL1 EMB EMBP1 EMC9 EML1 EML5 EML6 EMP1 EMX2OS ENAH ENC1 ENO3 ENOPH1 ENPEP ENPP3 ENSG00000004866 ENSG00000120341 ENSG00000124097 ENSG00000124224 ENSG00000125695 ENSG00000133961
ENSG00000140650 ENSG00000144785 ENSG00000146521 ENSG00000158169 ENSG00000158747 ENSG00000163156 ENSG00000164393 ENSG00000166272 ENSG00000169084 ENSG00000174840 ENSG00000177337 ENSG00000178882 ENSG00000179082 ENSG00000184012 ENSG00000184220 ENSG00000185168 ENSG00000186854 ENSG00000196295 ENSG00000196951 ENSG00000197099 ENSG00000197536 ENSG00000197912 ENSG00000198106 ENSG00000199975 ENSG00000204055
ENSG00000204709 ENSG00000205579 ENSG00000205625 ENSG00000205794 ENSG00000213025 ENSG00000213122 ENSG00000213594 ENSG00000214289 ENSG00000214759 ENSG00000214869 ENSG00000214900 ENSG00000216324 ENSG00000216364 ENSG00000216519 ENSG00000218198 ENSG00000218976 ENSG00000219163 ENSG00000219532 ENSG00000219702 ENSG00000219993 ENSG00000220378 ENSG00000220635 ENSG00000223396 ENSG00000223403 ENSG00000223745
ENSG00000223815 ENSG00000224093 ENSG00000224897 ENSG00000225039 ENSG00000225365 ENSG00000225442 ENSG00000225511 ENSG00000225549 ENSG00000225642 ENSG00000225746 ENSG00000225760 ENSG00000226200 ENSG00000226273 ENSG00000226519 ENSG00000226580 ENSG00000226652 ENSG00000226801 ENSG00000226952 ENSG00000226965 ENSG00000226968 ENSG00000227014 ENSG00000227038 ENSG00000227179 ENSG00000227540 ENSG00000227702
ENSG00000227953 ENSG00000228007 ENSG00000228044 ENSG00000228098 ENSG00000228236 ENSG00000228242 ENSG00000228340 ENSG00000228393 ENSG00000228450 ENSG00000228453 ENSG00000228481 ENSG00000228506 ENSG00000228589 ENSG00000228700 ENSG00000228737 ENSG00000228791 ENSG00000228903 ENSG00000228917 ENSG00000228918 ENSG00000228956 ENSG00000229016 ENSG00000229104 ENSG00000229131 ENSG00000229345 ENSG00000229399
ENSG00000229473 ENSG00000229609 ENSG00000229625 ENSG00000229970 ENSG00000230022 ENSG00000230046 ENSG00000230428 ENSG00000230562 ENSG00000230593 ENSG00000230731 ENSG00000231079 ENSG00000231150 ENSG00000231170 ENSG00000231196 ENSG00000231302 ENSG00000231304 ENSG00000231468 ENSG00000231516 ENSG00000231547 ENSG00000231622 ENSG00000231715 ENSG00000232212 ENSG00000232238 ENSG00000232728 ENSG00000232874
ENSG00000233081 ENSG00000233124 ENSG00000233349 ENSG00000233396 ENSG00000233516 ENSG00000233780 ENSG00000233858 ENSG00000234170 ENSG00000234261 ENSG00000234678 ENSG00000234690 ENSG00000234997 ENSG00000235060 ENSG00000235491 ENSG00000235685 ENSG00000236208 ENSG00000236318 ENSG00000236347 ENSG00000236352 ENSG00000236480 ENSG00000236514 ENSG00000236555 ENSG00000236591 ENSG00000236939 ENSG00000237054
ENSG00000237141 ENSG00000237352 ENSG00000237637 ENSG00000237978 ENSG00000238344 ENSG00000239523 ENSG00000239559 ENSG00000239899 ENSG00000239969 ENSG00000240875 ENSG00000241143 ENSG00000241228 ENSG00000241411 ENSG00000241592 ENSG00000242136 ENSG00000242147 ENSG00000242797 ENSG00000242850 ENSG00000242911 ENSG00000243024 ENSG00000243193 ENSG00000243402 ENSG00000243802 ENSG00000244239 ENSG00000244382
ENSG00000244480 ENSG00000244541 ENSG00000244560 ENSG00000244573 ENSG00000244619 ENSG00000244879 ENSG00000245059 ENSG00000245552 ENSG00000245750 ENSG00000245904 ENSG00000246250 ENSG00000247199 ENSG00000248337 ENSG00000248740 ENSG00000248840 ENSG00000248903 ENSG00000248909 ENSG00000248993 ENSG00000249085 ENSG00000249262 ENSG00000249293 ENSG00000249421 ENSG00000249494 ENSG00000249590 ENSG00000249673
ENSG00000249727 ENSG00000249755 ENSG00000249776 ENSG00000250247 ENSG00000250256 ENSG00000250362 ENSG00000250599 ENSG00000250629 ENSG00000250645 ENSG00000250740 ENSG00000250771 ENSG00000250962 ENSG00000251526 ENSG00000251535 ENSG00000251638 ENSG00000251675 ENSG00000252787 ENSG00000253125 ENSG00000253196 ENSG00000253320 ENSG00000253330 ENSG00000253346 ENSG00000253455 ENSG00000253582 ENSG00000253603
ENSG00000253819 ENSG00000253821 ENSG00000253852 ENSG00000253861 ENSG00000253912 ENSG00000253917 ENSG00000253959 ENSG00000253997 ENSG00000254027 ENSG00000254140 ENSG00000254190 ENSG00000254233 ENSG00000254275 ENSG00000254286 ENSG00000254310 ENSG00000254333 ENSG00000254367 ENSG00000254708 ENSG00000254892 ENSG00000255121 ENSG00000255159 ENSG00000255369 ENSG00000255427 ENSG00000255432 ENSG00000255507
ENSG00000255508 ENSG00000255583 ENSG00000255672 ENSG00000255892 ENSG00000255899 ENSG00000256028 ENSG00000256044 ENSG00000256100 ENSG00000256155 ENSG00000256176 ENSG00000256237 ENSG00000256343 ENSG00000256372 ENSG00000256514 ENSG00000256627 ENSG00000256769 ENSG00000256904 ENSG00000256950 ENSG00000256987 ENSG00000257146 ENSG00000257191 ENSG00000257303 ENSG00000257327 ENSG00000257379 ENSG00000257489
ENSG00000257512 ENSG00000257569 ENSG00000257599 ENSG00000257624 ENSG00000257847 ENSG00000257852 ENSG00000257883 ENSG00000257912 ENSG00000258017 ENSG00000258104 ENSG00000258184 ENSG00000258244 ENSG00000258411 ENSG00000258446 ENSG00000258469 ENSG00000258566 ENSG00000258653 ENSG00000258689 ENSG00000258691 ENSG00000258728 ENSG00000258829 ENSG00000258896 ENSG00000258917 ENSG00000258957 ENSG00000258989
ENSG00000258999 ENSG00000259023 ENSG00000259084 ENSG00000259088 ENSG00000259155 ENSG00000259250 ENSG00000259265 ENSG00000259301 ENSG00000259349 ENSG00000259354 ENSG00000259370 ENSG00000259378 ENSG00000259380 ENSG00000259441 ENSG00000259459 ENSG00000259467 ENSG00000259522 ENSG00000259577 ENSG00000259602 ENSG00000259641 ENSG00000259687 ENSG00000260156 ENSG00000260239 ENSG00000260443 ENSG00000260669
ENSG00000260729 ENSG00000260803 ENSG00000260899 ENSG00000260910 ENSG00000260927 ENSG00000260990 ENSG00000261437 ENSG00000261606 ENSG00000261759 ENSG00000261884 ENSG00000261886 ENSG00000262633 ENSG00000262962 ENSG00000263020 ENSG00000263312 ENSG00000263453 ENSG00000264340 ENSG00000266527 ENSG00000266891 ENSG00000267174 ENSG00000267280 ENSG00000267561 ENSG00000267658 ENSG00000268614 ENSG00000269516
ENSG00000269549 ENSG00000269590 ENSG00000269968 ENSG00000270024 ENSG00000270084 ENSG00000270136 ENSG00000270248 ENSG00000270255 ENSG00000270269 ENSG00000270699 ENSG00000270861 ENSG00000270997 ENSG00000271064 ENSG00000271482 ENSG00000271500 ENSG00000271855 ENSG00000271874 ENSG00000271991 ENSG00000272273 ENSG00000272508 ENSG00000272822 ENSG00000272865 ENSG00000272888 ENSG00000272894 ENSG00000273004
ENSG00000273291 ENSG00000273345 ENSG00000273373 ENSG00000273623 ENSG00000273654 ENSG00000273674 ENSG00000274491 ENSG00000274500 ENSG00000274732 ENSG00000274760 ENSG00000275069 ENSG00000275437 ENSG00000275515 ENSG00000275634 ENSG00000275981 ENSG00000276058 ENSG00000276185 ENSG00000276418 ENSG00000276576 ENSG00000277583 ENSG00000278234 ENSG00000278305 ENSG00000278400 ENSG00000278621 ENSG00000278901
ENSG00000278965 ENSG00000279015 ENSG00000279025 ENSG00000279029 ENSG00000279056 ENSG00000279201 ENSG00000279205 ENSG00000279248 ENSG00000279255 ENSG00000279264 ENSG00000279302 ENSG00000279472 ENSG00000279659 ENSG00000279692 ENSG00000279703 ENSG00000279836 ENSG00000279859 ENSG00000279917 ENSG00000279925 ENSG00000279992 ENSG00000279993 ENSG00000280032 ENSG00000280073 ENSG00000280104 ENSG00000280138
ENSG00000280139 ENSG00000280140 ENSG00000280151 ENSG00000280217 ENSG00000280220 ENSG00000280232 ENSG00000280311 ENSG00000280326 ENSG00000280362 ENSG00000280440 ENSG00000280453 ENSG00000280603 ENSG00000280778 ENSG00000280904 ENSG00000280987 ENSG00000281039 ENSG00000281311 ENSG00000281641 ENSG00000281676 ENSG00000281808 ENSG00000281974 ENSG00000282501 ENSG00000282988 ENSG00000283000 ENSG00000283156
ENSG00000283179 ENSG00000283219 ENSG00000283234 ENSG00000283299 ENSG00000283366 ENTPD1 ENTPD5 ENY2 EPB41L4A EPB41L4A-AS3 EPB41L4B EPCAM EPGN EPHA4 EPHB4 EPHX2 EPN2 EPS8 EQTN ERAP2 ERBB2 ERBB3 ERBB4 ERGIC1 ERH
ERICH1 ERLN ERLNC1 ERO1A ERP27 ERVW-1 ESR1 ESRP1 ESRP2 ESYT1 ETNK2 ETV6 EVA1A-AS EVL EXOC5 EXOSC10 EXOSC8P1 EXPH5 EYA1 EYA3 F11R F2 F2RL1 F7 FABP5
FAF1 FAM107B FAM110B FAM120AOS FAM13A FAM149B1 FAM149DP FAM151B FAM174B FAM178B FAM181A FAM181A-AS1 FAM185A FAM204A FAM216A FAM227B FAM228B FAM234B FAM3B FAM47E FAM86B3P FAM86EP FAM86GP FAM9B FANCD2OS
FANCM FARP2 FASTKD1 FASTKD2 FAT2 FAXDC2 FBXL18 FBXO24 FBXO25 FBXO27 FBXO32 FBXO34 FBXO34-AS1 FBXO38 FBXO5 FBXO9 FBXW11 FBXW2 FBXW7 FBXW9 FCHSD2 FDFT1 FDPS FER1L5 FER1L6-AS2
FERMT2 FEZ2 FFAR2 FGD3 FGD4 FGD5-AS1 FGD6 FGL1 FHIP2A FHL2 FILIP1L FKBP2 FKBP3 FKBP4 FLAD1 FLJ42393 FLNB FLOT1 FMN1 FMO1 FMO4 FMO9P FNDC1-IT1 FNDC3A FNDC3B
FNDC4 FNIP2 FOSL2 FOSL2-AS1 FOXA1 FOXJ3 FOXM1 FOXN3 FOXP1 FOXP2 FPGS FPR1 FRA10AC1 FRAT1 FREM2 FRMD4A FRMD4B FRMD6 FRRS1 FRYL FSBP FXYD6-AS1 FYN G2E3 G3BP1
G3BP2 G6PC3 GAB1 GABARAP GABBR2 GABPB1 GABPB2 GABRA1 GABRP GALK1 GALNT10 GALNT12 GALNT14 GALNT16 GALNT18 GALNT6 GALNT7 GALT GANAB GAPDHP22 GAR1 GAR1-DT GARNL3 GAS5 GAS6
GASK1B-AS1 GATA3 GATA3-AS1 GATAD2B GBA1 GBF1 GBP2 GCKR GCN1 GCNT1 GCNT2 GCOM1 GCSH GDF11 GDI2 GDPD1 GEM GEMIN2 GFER GFM1 GFM2 GGACT GGT1 GHR GIGYF2
GIN1 GJD4 GJD4-AS1 GK5 GLB1 GLCCI1 GLI3 GLIPR1L1 GLO1 GLRX3 GLYCTK GMDS GMEB1 GMFB GMPS GNA12 GNB2 GNB5 GNG12-AS1 GNL3 GNRH1 GOLGA3 GOLGA7B GOLPH3 GOLPH3L

Factor: NCOA3 (nuclear receptor coactivator 3)
